Organism: Mus musculus
Source: CellMarker 2.0
Tissue: Pancreatic islet
Condition: normal

Marker genes (1):
- Prss2 (serine protease 2): experiment (PMID 34500108)

Cell type: Acinar cell, Pancreatic islet
Cell Ontology: CL:0000622
Papers: Vertical sleeve gastrectomy triggers fast β-cell recovery upon overt diabetes. Molecular metabolism 2021 (PMID 34500108)
